Organism: Homo sapiens
Source: KEA3, mentha library
Content: binding partners from mentha

Interacting proteins (17):
RUNDC3B RELA LRRK2 CSNK1G2 AMMECR1 MKRN1 FAM219A IKZF1 PPP1R14A TMEM185A APP KRTAP10-7 TRAF6 CEP76 CIMAP3 CSNK1G3 GCH1

Kinase: CSNK1G1 (casein kinase 1 gamma 1)
